# 17703498-Table1

Organism: Homo sapiens
Source: Harmonizome dataset GeneSigDB Published Gene Signatures
Set type: PubMedID
Association: gene-PubMedID associations by PubMedID of publication reporting gene signature
Measurement: association by data aggregation

Genes (26):
AGR2 AMIGO2 CORO2A DIRAS3 DUSP5 EGFR ENTPD1 EPS8 FBXW7 HK2 INHBB KRAS LMO3 MET MFGE8 MUC1 NGEF PDZK1IP1 PHLDA2 PLAG1 PMAIP1 PRDM1 RAP2B RUNX1 SFN
TIMP1

Study: PMID:17703498
Link: http://genesigdb.org/genesigdb/signaturedetail.jsp?signatureId=17703498-Table1
